URM1 activating enzyme activity
Aspergillus nidulans FGSC A4, Gene Ontology annotations

Catalysis of the activation of the small ubiquitin-related modifier URM1, through the formation of an ATP-dependent high-energy thiolester bond.

Identifier: GO:0042292
Parent terms: is a ubiquitin-like modifier activating enzyme activity
Aspect: molecular function
Evidence codes: IBA biological aspect of ancestor

Genes annotated directly (1):
- uba4: enables, IBA
